Organism: Sus scrofa
Source: Gene Ontology annotations
Aspect: molecular function
Evidence codes: IEA electronic annotation; ISS sequence or structural similarity

Genes annotated directly (1):
- PPP2CA (protein phosphatase 2 catalytic subunit alpha): enables, ISS; IEA

GO term: RNA polymerase II CTD heptapeptide repeat S7 phosphatase activity
Catalysis of the reaction: RNA polymerase II large subunit CTD heptapeptide repeat--phospho-L-serine (consensus YSPTSPS)(position 7) + H2O = RNA polymerase II large subunit + phosphate.
Identifier: GO:0180008
Synonyms: RNA polymerase II C-terminal domain S7 phosphatase activity
Parent terms: is a RNA polymerase II CTD heptapeptide repeat phosphatase activity
